# Peripheral T-Cell Lymphoma

Organism: Homo sapiens
Source: DisGeNET, all sources
Class: Neoplastic Process

Score 0.3 or more (10):
- RHOA (ras homolog family member A)
- IDH2 (isocitrate dehydrogenase (NADP(+)) 2)
- TET2 (tet methylcytosine dioxygenase 2)
- ATM (ATM serine/threonine kinase)
- B2M (beta-2-microglobulin)
- CD28 (CD28 molecule)
- CD58 (CD58 molecule)
- DNMT3A (DNA methyltransferase 3 alpha)
- FYN (FYN proto-oncogene, Src family tyrosine kinase)
- NECTIN2 (nectin cell adhesion molecule 2)

Score 0.1 to 0.3 (9):
- RC3H1 (ring finger and CCCH-type domains 1)
- ALK (ALK receptor tyrosine kinase)
- TNFRSF8 (TNF receptor superfamily member 8)
- ITK (IL2 inducible T cell kinase)
- NCAM1 (neural cell adhesion molecule 1)
- NOS1 (nitric oxide synthase 1)
- NOS2 (nitric oxide synthase 2)
- SYK (spleen associated tyrosine kinase)
- TRBV20OR9-2 (T cell receptor beta variable 20/OR9-2 (non-functional))

Score below 0.1, mostly text-mined (171):
MS4A1, KRT20, CD274, GATA3, STAT5B, MME, TP53, PDLIM7, BCL6, FGFR3, IGH, IRF4, PDGFRA, STAT3, STAT5A, SMUG1, TBX21, AKT1, BCL2, CD79A, CDK6, CDKN2A, CD52, CCR4, DDIT3,
ETV6, FER, IL2, JAK3, MCL1, NFKB1, PAX5, PIK3CA, PIK3CB, PIK3CD, PIK3CG, TNF, VAV1, VEGFA, TCL1A, TP63, TCL1B, HDAC9, CHP1, FOXP1, HAVCR2, ACVRL1, ALB, ANGPT1, CCND1,
BCL3, CXCR5, BMI1, CASP8, CAV1, CCNA2, CD1D, CD14, CD86, CD37, CD40, CD44, CD68, CDK7, CDKN1B, CDKN2B, CHEK1, CSF2, CYP3A4, DYNC1H1, EGR1, ERBB4, EZH2, PTK2B, FKBP4,
GEM, CXCR3, GZMB, HDAC1, HDAC2, HDC, HPR, ID2, IDH1, IFNG, IL2RB, IL2RG, IL4, IL6, IL13, LAG3, LGALS1, LTA, MTAP, MYO1F, MYC, NOTCH1, PNP, NRAS, PIM1,
PRKCB, PSMB6, PTPN2, PTPN6, RARA, SNORD15A, RPL18A, S100A7, SCT, SLPI, SMARCB1, SOAT1, STK10, TAP2, HNF1A, TCF7, TCOF1, TRA, TRB, TEK, TERT, TFPI, TIA1, TLR4, TM7SF2,
TMOD1, YY1, ZAP70, SKAP1, STX11, TNFSF10, ARHGEF7, BCL10, DOK2, GRAP2, NAPSA, CLEC10A, CXCL13, CD226, DCTN3, PHB2, ISCU, CADM1, PART1, DLL1, TRBV16, TRBV7-9, TRBC1, ASCC1, LEF1,
POLK, RTEL1, DUSP22, RHOJ, TSPYL2, COL18A1, LBH, SNORD35B, GLIS2, PWWP3A, SNORD14B, SNORD14C, SNORD14D, SNORD14E, NAPRT, RHOV, SMTNL1, MALAT1, MIR187, SNORD71, H3P40

UMLS: C0079774
